Organism: Nakaseomyces glabratus CBS 138
Source: Gene Ontology annotations
Aspect: biological process
Evidence codes: IEA electronic annotation

Genes annotated directly (3):
- CAGL0M05027g: acts upstream of or within, IEA
- CAGL0I03102g: acts upstream of or within, IEA
- CAGL0I09218g: acts upstream of or within, IEA

GO term: Golgi to plasma membrane protein transport
The directed movement of proteins from the Golgi to the plasma membrane in transport vesicles that move from the trans-Golgi network to the plasma membrane. Golgi to plasma membrane transport precedes exocytosis.
Identifier: GO:0043001
Parent terms: is a Golgi to plasma membrane transport; is a protein transport; is a establishment of protein localization to plasma membrane; is a protein localization to plasma membrane
